Organism: Mus musculus
Source: MSigDB 2026.2.Mm, Mammalian Phenotype Ontology

Members (33):
4933434E20Rik, Actn4, Adcy9, Artn, Atp11a, B9d2, Cfap53, Chtop, Coro1c, Creb1, Erbb3, Ffar3, Gfra3, H13, Kifbp, Myo9a, Ngf, Npat, Nsun2, Ntf3, Ntrk1, Phox2a, Polb, Psph, Rala,
Ret, Rpgrip1l, Setd5, Sh3pxd2a, Slc20a2, Smg9, Ssr2, Unk

Gene list: MP_SMALL_SUPERIOR_CERVICAL_GANGLION
reduced size of the group of neurons that is the largest of the ganglia of the sympathetic trunk; normally lies at the base of the skull and innervates the head and neck
Exact source: MP:0001015
